# filopodium tip

Organism: Sus scrofa
Source: Gene Ontology annotations
Aspect: cellular component
Evidence codes: IBA biological aspect of ancestor; IEA electronic annotation; ISS sequence or structural similarity

The end of a filopodium distal to the body of the cell.

Genes annotated directly (3):
- ABITRAM (actin binding transcription modulator): is active in, IBA
- VIL1 (villin 1): located in, IEA; ISS
- MYO3B (myosin IIIB): is active in, IBA | located in, IEA

Genes annotated directly: located in, IEA (12):
- ABI1 (abl interactor 1)
- AP2A1 (adaptor related protein complex 2 subunit alpha 1)
- AVIL (advillin)
- CIB1 (calcium and integrin binding 1)
- EPHB1 (EPH receptor B1)
- FMR1 (Fragile X messenger ribonucleoprotein 1)
- FZD3 (frizzled class receptor 3)
- MORN4 (MORN repeat containing 4)
- MYO10 (myosin X)
- MYO5A (myosin VA)
- OSBPL3 (oxysterol binding protein like 3)
- UBE2K (ubiquitin conjugating enzyme E2 K)

Identifier: GO:0032433
Parent terms: is a cellular anatomical structure; part of filopodium
